# molybdopterin-synthase adenylyltransferase activity

Organism: Escherichia coli K-12
Source: Gene Ontology annotations
Aspect: molecular function
Evidence codes: IDA direct assay; IEA electronic annotation

Catalysis of the reaction: ATP [molybdopterin-synthase sulfur-carrier protein]-Gly-Gly = diphosphate [molybdopterin-synthase sulfur-carrier protein]-Gly-Gly-AMP.

Genes annotated directly (1):
- moeB (molybdopterin-synthase adenylyltransferase): enables, IDA PMID:17223713; IEA

Complexes and other annotated entities (1):
- Molybdopterin-synthase adenylyltransferase complex: enables, IDA PMID:17223713

Identifier: GO:0061605
Parent terms: is a adenylyltransferase activity
